# somite 21

Organism: Danio rerio
Source: FishEnrichr library Phenotype GeneRIF
Set type: genes linked to the term through PubMed papers that mention both

Genes (9):
adora2aa kcnip3b aqp8a.1 adora2b mef2aa pou5f3 adora2ab lgals2a cyp26c1
